Gene set: casp10
Organism: Homo sapiens
Source: Harmonizome dataset GeneRIF Biological Term Annotations
Set type: biological term
Association: gene-biological term associations from literature-supported statements describing functions of genes
Measurement: association by literature curation
caspase 10, apoptosis-related cysteine peptidase. This gene encodes a protein which is a member of the cysteine-aspartic acid protease (caspase) family. Sequential activation of caspases plays a central role in the execution-phase of cell apoptosis. Caspases exist as inactive proenzymes which undergo proteolytic processing at conserved aspartic residues to produce two subunits, large and small, that dimerize to form the active enzyme. This protein cleaves and activates caspases 3 and 7, and the protein itself is processed by caspase 8. Mutations in this gene are associated with type IIA autoimmune lymphoproliferative syndrome, non-Hodgkin lymphoma and gastric cancer. Alternatively spliced transcript variants encoding different isoforms have been described for this gene. [provided by RefSeq, Apr 2011] (NCBI Entrez Gene Database, 843)

Genes (7):
CASP10, TNF, CASP8, ERCC4, PGR, CASP9, BID
